Pathway: CCR7
Organism: Mus musculus
Source: Institute of Bioinformatics, Enrichment Map gene sets
Note: members projected from human orthologs

Genes (15):
Foxo3, Mapk1, Rela, Mapk8, Mapk3, Mapk14, Gsk3b, Ptk2b, Foxo1, Plcg1, Adrb2, Mtor, Ccr7, Akt1, Cfl1
